Organism: Homo sapiens
Source: Rat Genome Database disease ontology annotations
Evidence codes: IAGP association of genotype and phenotype

Genes annotated directly (2):
- KLLN (killin, p53 regulated DNA replication inhibitor): IAGP from OMIM; IAGP from ClinVar PMID:25741868
- PTEN (phosphatase and tensin homolog): IAGP from ClinVar PMID:10555148

Disease: Cowden syndrome 4
A Cowden syndrome that has material basis in heterozygous germline hypermethylation of the KLLN gene on chromosome 10q23.
Identifier: DOID:0081000
Synonyms: CWS4
Parent terms: is a Cowden syndrome
